Organism: Homo sapiens
Source: Harmonizome dataset Pathway Commons Protein-Protein Interactions
Set type: interacting protein
Association: protein-protein associations from low-throughput or high-throughput protein-protein interaction data
Measurement: association by data aggregation

Genes (2):
- HNF4A (hepatocyte nuclear factor 4 alpha)
- UBC (ubiquitin C)

Set: ADO
2-aminoethanethiol (cysteamine) dioxygenase. Human thiol dioxygenases include cysteine dioxygenase (CDO; MIM 603943) and cysteamine (2-aminoethanethiol) dioxygenase (ADO; EC 1.13.11.19). CDO adds 2 oxygen atoms to free cysteine, whereas ADO adds 2 oxygen atoms to free cysteamine to form hypotaurine (Dominy et al., 2007 [PubMed 17581819]).[supplied by OMIM, Mar 2008] (NCBI Entrez Gene Database, 84890)
Link: http://www.ncbi.nlm.nih.gov/gene/84890
